428 min post first-cleavage Ce
Caenorhabditis elegans, WormBase development annotations

The time period encompassing the 428th minute post first cleavage at 20 Centigrade with respect to Sulston's lineage tree.

Identifier: WBls:0000539
Parent terms: is a occurrent; is a C. elegans life stage occurring during 1.5-fold embryo; part of 1.5-fold embryo Ce

Genes expressed at this stage: WBPaper00040986 (56):
dsl-1, cep-1, tps-2, glp-1, sdz-28, eor-1, nhr-68, pgp-3, die-1, F21D5.9, C50F7.5, ges-1, cnd-1, zip-8, saeg-2, sup-37, R144.3, pha-4, nhr-23, mnm-2, ceh-21, elt-6, elt-1, ceh-41, tbx-8,
nhr-69, lin-26, attf-4, alr-1, mab-5, ceh-16, fkh-4, dhhc-10, ceh-43, ama-1, nhr-49, moe-3, cdc-5L, pal-1, C25D7.10, madf-10, nhr-25, gadr-1, nhr-171, rad-54.L2, lsy-27, ceh-6, lin-39, rbm-26, nfyb-1,
swsn-7, unc-130, ttx-3, egl-27, egl-5, myrf-2
